# telomerase activity

Organism: Schizosaccharomyces pombe
Source: Gene Ontology annotations
Aspect: molecular function
Evidence codes: IBA biological aspect of ancestor; IDA direct assay; IEA electronic annotation; IMP mutant phenotype

Catalysis of the reaction: a 2'-deoxyribonucleoside 5'-triphosphate + DNA(n) = diphosphate + DNA(n+1) using an internal RNA template that encodes the telomeric repeat sequence.

Genes annotated directly (1):
- trt1 (telomerase reverse transcriptase Trt1): enables, IDA PMID:18157152; IDA PMID:24793650; IDA PMID:9336465; IMP PMID:9774280; 2 more

Identifier: GO:0003720
Synonyms: telomerase RNA reverse transcriptase activity; telomerase, catalyst
Parent terms: is a RNA-directed DNA polymerase activity
